GO term: metal ion binding
Species: Sus scrofa
Database: Gene Ontology annotations
Description: Binding to a metal ion.
Identifier: GO:0046872
Synonyms: metal binding
Parent terms: is a cation binding
Child terms with annotated genes: magnesium ion binding (215); calcium ion binding (592); alkali metal ion binding (17); lead ion binding (2); metal chelating activity (1); transition metal ion binding (985)
Aspect: molecular function
Further genes annotated only to more specific terms: 1610
Evidence codes: IBA biological aspect of ancestor; IEA electronic annotation; ISS sequence or structural similarity

Genes annotated directly (5):
- RPE (ribulose-5-phosphate-3-epimerase): enables, IBA
- FBP1 (fructose-bisphosphatase 1): enables, ISS; IEA
- RAG1 (recombination activating 1): enables, IEA; ISS
- HSPE1 (heat shock protein family E (Hsp10) member 1): enables, IBA
- DPM1 (dolichyl-phosphate mannosyltransferase subunit 1, catalytic): enables, ISS

Genes annotated directly: enables, IEA (406):
A0A287A468 A0A287A923 A0A287AC28 A0A287AN73 A0A287BH83 A0A287BM93 A0A287BMQ8 A0A287BQB1 A0A287BRA2 A0A4X1TMR7 A0A4X1U7T6 A0A8W4FA23 A0A8W4FAR9 A0A8W4FDE3 A0A8W4FGS4 A0A8W4FPJ7 ACACA ACACB ACLY ACO2 ACP7 ADHFE1 AGMAT ALAD ALOX12
ALOX12B ALOX15 ALOX15B ALOX5 ALOXE3 ANKFY1 ANTXR2 AOX1 AOX2 AOX4 APEX1 APIP ARG1 ARG2 ARIH1 ARIH2 ARMC1 ATOX1 ATP13A4 ATP13A5 ATP7A ATP7B B4GALT2 B4GALT3 B4GALT6
B4GALT7 BIRC2 BIRC6 BRCC3 BSN CAD CALN1 CARNS1 CBL CBLB CCS CDK5RAP1 CDKAL1 CHN1 CISD2 CISD3 CNOT4 COX5A CPS1 CPSF4 CYB561 CYB561A3 CYB5B CYBRD1 CYTB
DCP2 DCPH1 DDHD1 DDHD2 DHX57 DNA2 DNTT DPEP1 DPEP2 DPH3 DRG1 DRG2 DTX4 DUS3L EEA1 ELP3 ENDOD1 ENDOG ENDOU ENPP1 ENPP2 ENPP3 EXO1 EXOG F1RUK3
FAH FGD1 FGD2 FGD3 FGD4 FGD5 FGD6 FYCO1 GART GLO1 GNA11 GNA12 GNA13 GNA14 GNA15 GNAI2 GNAI3 GNAL GNAO1 GNAS GNAT1 GNAT2 GNAT3 GNAZ GNS
GTF2H3 GTPBP10 GTPBP3 GTPBP4 GTPBP8 HAAO HECTD1 HELZ HELZ2 HERC2 HGS HIF1AN HMOX1 HPX HR HRG HSPBAP1 I3LDQ8 IDE IDO1 IDO2 ILKAP IMPDH1 IMPDH2 JMJD1C
JMJD4 JMJD6 JMJD7 KDM2A KDM3A KDM3B KDM4A KDM4B KDM4C KDM5A KDM5B KDM5C KDM5D KDM6A KDM6B KDM7A KDM8 KIT LAP3 LENG9 LFNG LIAS LIMK2 LMAN2 LMAN2L
LNX2 LOC100622590 LOC100624329 LOC100625049 LOC100739663 LOC110258925 LOC397380 LONRF1 LONRF3 MBLAC1 MBNL1 MBNL2 MBNL3 MCCC1 METAP1 METAP1D METAP2 MFNG MGRN1 MIB1 MIB2 MIPEP MKRN1 MKRN2 MKRN3
MMUT MOCS1 MTG2 MTMR3 MTMR4 MTR MUS81 MUTYH NLN NOB1 NPEPL1 NRDC NRP1 NRP2 NSF NSMCE1 NT5E NUDT1 NUDT12 NUDT13 NUDT14 NUDT15 NUDT16 NUDT17 NUDT18
NUDT19 NUDT21 NUDT22 NUDT3 NUDT4 NUDT5 NUDT6 NUDT7 NUDT8 NUP42 OLA1 PAN3 PAPOLG PARN PARP12 PC PCCA PDE10A PDE11A PDE1A PDE1B PDE1C PDE2A PDE3A PDE3B
PDE4A PDE4B PDE4C PDE4D PDE5A PDE6A PDE6B PDE6C PDE7A PDE7B PDE8A PDE8B PDE9A PDP1 PDP2 PHF2 PHF8 PHLPP1 PHLPP2 PIKFYVE PIR PITPNM1 PITPNM2 PITRM1 PLEKHF1
PLEKHF2 PMPCA PMPCB POLB POLL POLM POSTN PP2D1 PPM1A PPM1B PPM1D PPM1E PPM1F PPM1G PPM1H PPM1J PPM1K PPM1L PPM1M PPM1N PPP1R10 PPTC7 PRDM1 PRDM12 PRIM2
PRR3 RAD50 RBM22 RBM26 RBSN RC3H1 RC3H2 RFNG RIMKLA RIMKLB RIOK3 RIOX1 RIOX2 RNF10 RNF112 RNF121 RNF157 RNF168 RNF180 RNF20 RNF207 RNF220 RNF40 RNF5 RNF8
RPAP2 RSAD1 RSAD2 RTEL1 RUFY1 RUFY2 SEC23IP SMAP1 SNN SOD1 SOD2 SOD3 SUCLA2 TAB1 TDO2 TGFBR2 THOP1 TIPARP TOE1 TOPAZ1 TOPORS TPP1 TRABD2B TRAF2 TRAF4
TRIM10 TRIM15 TRIM21 TRIM40 TRIM71 TRMT1 TRMT13 TRMT44 TRPM2 TYW5 U2AF1 U2AF1L4 UNK UNKL UPF1 UQCRC1 UQCRC2 WDFY1 WDFY2 WDFY3 XDH XIAP ZC3H10 ZC3H11A ZC3H12B
ZC3H12C ZC3H12D ZC3H13 ZC3H14 ZC3H15 ZC3H18 ZC3H3 ZC3H4 ZC3H6 ZC3H7A ZC3H7B ZC3H8 ZC3HAV1 ZFP36 ZFP36L1 ZFP36L2 ZFPL1 ZFX ZFYVE1 ZFYVE16 ZFYVE21 ZFYVE26 ZFYVE27 ZFYVE28 ZFYVE9
ZGPAT ZMAT5 ZMPSTE24 ZMYND10 ZNF711 ZRSR2

Genes annotated directly: enables, IEA; IBA (11):
- A0A287AI89
- LOC102166944
- MT-2B (metallothionein-2A)
- MT1A (metallothionein 1A)
- MT1C
- MT1D (metallothionein-1E)
- MT1E (metallothionein-1E-like)
- MT1F
- MT2B
- MT3 (metallothionein 3)
- MT4 (metallothionein 4)
